Organism: Homo sapiens
Source: Harmonizome dataset GO Biological Process Annotations 2015
Set type: biological process

Genes (37):
APEX1 CNOT12 CTC1 DKC1 DNA2 FEN1 LIG1 MRE11 PCNA PINX1 POLA1 POLA2 POLD1 POLD2 POLD3 POLD4 POLE POLE2 POT1 PRIM1 PRIM2 RAD50 RFC1 RFC2 RFC3
RFC4 RFC5 RPA1 RPA2 RPA3 STN1 TERF1 TERF2 TERF2IP TERT TINF2 ZSCAN4

Gene set: telomere maintenance via telomere lengthening
Any process that contributes to the maintenance of proper telomeric length and structure by affecting and monitoring the activity of telomeric proteins and lengthening the telomeric DNA. (Gene Ontology, GO_0010833)
Link: http://amigo.geneontology.org/amigo/term/GO:0010833
